Organism: Danio rerio
Source: Gene Ontology annotations
Aspect: molecular function
Evidence codes: IBA biological aspect of ancestor; IEA electronic annotation

Genes annotated directly (1):
- alkbh2 (alkB homolog 2, alpha-ketoglutarate dependent dioxygenase): enables, IBA; IEA

GO term: cytosine C-5 DNA demethylase activity
Catalysis of the reaction: methyl-dCpdG DNA + H2O = dCpdG DNA + methanol. This reaction is the hydrolytic removal of the methyl group on the 5 position of cytosine in DNA.
Identifier: GO:0051747
Synonyms: DNA methyltransferase activity acting on cytosine C-5
Parent terms: is a hydrolase activity; is a DNA demethylase activity
